Disease: neurodevelopmental disorder with dysmorphic facies and behavioral abnormalities
Species: Mus musculus
Database: Alliance of Genome Resources disease annotations
Description: An autosomal dominant intellectual developmental disorder that has material basis in heterozygous mutation in the SRSF1 gene on chromosome 17q22.
Identifier: DOID:0070513
Synonyms: NEDFBA
Parent terms: is a autosomal dominant intellectual developmental disorder
Evidence codes: IEA electronic annotation

Associated genes (1):
- Srsf1 (serine and arginine-rich splicing factor 1): implicated via orthology, IEA based on SRSF1 (Hsa)
